# uridylyltransferase activity

Organism: Saccharomyces cerevisiae S288C
Source: Gene Ontology annotations
Aspect: molecular function
Evidence codes: IDA direct assay; IEA electronic annotation

Catalysis of the transfer of an uridylyl group to an acceptor.

Genes annotated directly (3):
- QRI1 (UDP-N-acetylglucosamine diphosphorylase): enables, IEA
- UGP1 (UTP glucose-1-phosphate uridylyltransferase): enables, IDA PMID:22580055; IEA
- YHL012W (UTP--glucose-1-phosphate uridylyltransferase): enables, IEA

Further genes annotated to more specific terms (1):
- GAL7 (UDP-glucose:hexose-1-phosphate uridylyltransferase)

Identifier: GO:0070569
Synonyms: uridyl transferase activity; uridyltransferase activity
Parent terms: is a nucleotidyltransferase activity
Child terms with annotated genes: UDP-N-acetylglucosamine diphosphorylase activity (1); UDP-glucose:hexose-1-phosphate uridylyltransferase activity (1); UTP-monosaccharide-1-phosphate uridylyltransferase activity (2)
